# MP_ABNORMAL_BRONCHIOLE_EPITHELIUM_MORPHOLOGY

Organism: Mus musculus
Source: MSigDB 2026.2.Mm, Mammalian Phenotype Ontology

any structural anomaly of the epithelial layer of the bronchioles

Members (18):
- Abca3 (ATP-binding cassette, sub-family A member 3)
- Adam17 (a disintegrin and metallopeptidase domain 17)
- Cby1 (chibby family member 1, beta catenin antagonist)
- Crb3 (crumbs family member 3)
- Crh (corticotropin releasing hormone)
- Egfr (epidermal growth factor receptor)
- Errfi1 (ERBB receptor feedback inhibitor 1)
- Hes1 (hes family bHLH transcription factor 1)
- Hikeshi (heat shock protein nuclear import factor)
- Hoxa5 (homeobox A5)
- Ifi27l2a (interferon, alpha-inducible protein 27 like 2A)
- Itga3 (integrin alpha 3)
- Lipa (lipase A, lysosomal acid type)
- Lox (lysyl oxidase)
- Mmp14 (matrix metallopeptidase 14 (membrane-inserted))
- Pura (purine rich element binding protein A)
- Thbs1 (thrombospondin 1)
- Wfdc2 (WAP four-disulfide core domain 2)

Exact source: MP:0010897
